Recurrent skin infections
Homo sapiens, DisGeNET, all sources

UMLS: C1853193
Class: Disease or Syndrome

Score 0.1 to 0.3 (50):
- XIAP (X-linked inhibitor of apoptosis)
- BTD (biotinidase)
- CD79A (CD79a molecule)
- CD79B (CD79b molecule)
- COL7A1 (collagen type VII alpha 1 chain)
- DSG1 (desmoglein 1)
- ELANE (elastase, neutrophil expressed)
- FOXC2 (forkhead box C2)
- GATA1 (GATA binding protein 1)
- GFI1 (growth factor independent 1 transcriptional repressor)
- CFI (complement factor I)
- IGHM (immunoglobulin heavy constant mu)
- IGLL1 (immunoglobulin lambda like polypeptide 1)
- IL2RG (interleukin 2 receptor subunit gamma)
- IL7 (interleukin 7)
- ITGA6 (integrin subunit alpha 6)
- ITGB4 (integrin subunit beta 4)
- KRT1 (keratin 1)
- KRT5 (keratin 5)
- KRT14 (keratin 14)
- LAMA3 (laminin subunit alpha 3)
- LAMB3 (laminin subunit beta 3)
- LAMC2 (laminin subunit gamma 2)
- MBL2 (mannose binding lectin 2)
- NFE2L2 (NFE2 like bZIP transcription factor 2)
- NFKB1 (nuclear factor kappa B subunit 1)
- PGM3 (phosphoglucomutase 3)
- PIK3R1 (phosphoinositide-3-kinase regulatory subunit 1)
- SRP54 (signal recognition particle 54)
- STAT1 (signal transducer and activator of transcription 1)
- TCF3 (transcription factor 3)
- UROS (uroporphyrinogen III synthase)
- USP8 (ubiquitin specific peptidase 8)
- GINS1 (GINS complex subunit 1)
- TCIRG1 (T cell immune regulator 1, ATPase H+ transporting V0 subunit a3)
- SLC9A6 (solute carrier family 9 member A6)
- CIB1 (calcium and integrin binding 1)
- HYOU1 (hypoxia up-regulated 1)
- POLR3A (RNA polymerase III subunit A)
- TMC6 (transmembrane channel like 6)
- BLNK (B cell linker)
- FOXP3 (forkhead box P3)
- FERMT1 (FERM domain containing kindlin 1)
- LRRC8A (leucine rich repeat containing 8 VRAC subunit A)
- GJC2 (gap junction protein gamma 2)
- CDH23 (cadherin related 23)
- FERMT3 (FERM domain containing kindlin 3)
- SHANK3 (SH3 and multiple ankyrin repeat domains 3)
- CHST14 (carbohydrate sulfotransferase 14)
- TMC8 (transmembrane channel like 8)

Score below 0.1, mostly text-mined (45):
TLR2, IL13, TNF, HSPD1, IFNG, IL4, IL17A, DOCK8, ADSS2, CAMP, CASP10, CD36, CRP, CTLA4, EDNRB, EGFR, ELN, FLG, GAPDH, GRN, HIF1A, IFNA1, IFNA13, IL1A, IL1B,
IL6, IL9, LCT, MMP19, NR4A2, MYO9B, PPARG, RFC1, STAT6, TST, VWF, CFLAR, CXCL14, SETD2, IL22, IRAK4, IL26, NBEAL1, AGBL2, COPD
